Regulator: NFIL3 (nuclear factor, interleukin 3 regulated)
Organism: Homo sapiens
Source: RegNetwork

Targets (407):
CRPPA-AS1, MARCHF8, KRTAP4-8, SCN1A, VGLL4, JRKL, PCDHB17P, LOC728554, KRTAP4-7, MIR4642, LINC01686, PTGS2, LRRC36, HYCC2, SYNPO, MIR5100, OIP5-AS1, MIR16-2, MIR1266, TTC9C, DNAJC6, TBX6, AGPAT1, PFN2, ABCA10,
POLR2A, SPATA2, MYLK, BSN, CTXN3, ZNRF2, P2RY1, NAPB, SENP3, SMTNL2, LINC00938, YIPF7, NUDT4B, MOB1B, PKM, PIM1, DLG2, CREB3, PJVK, RAVER1, NGEF, TOX, NOS1AP, MOXD2P, DPH5,
LINC01622, PER3, SEC14L3, FAT3, NGLY1, POLI, PDE1C, CDKL3, XIST, KIAA0319L, PMEPA1, NOVA2, ANKS1B, DCUN1D4, PF4V1, MIR4723, THAP12, LINC00305, NRIP1, ITGA1, TSSK4, SLITRK1, RAPGEF2, DPF3, ABHD8,
BDNF-AS, GHITM, KMT2E, MAL2, MIR581, MCTP1, PPFIA1, LINC02139, NEUROD6, RALYL, NAMPT, IGFLR1, DMRTA1, MIR15B, NRXN1, TBC1D9, NREP, MIRLET7A2, KRTAP19-5, HABP2, ABCB4, PLEKHO1, DIO2, UBE3A, GNAS,
KRTAP4-9, CCDC183-AS1, MIR1227, MSS51, ARPP21, LIMS1, RPP38, N4BP2, MIR383, LOC157273, XKR6, ALDH1A1, ZNF292, MPP2, COG1, CECR2, MIR3120, TLE3, ANKH, PPBP, RBM24, AP1S2, VWF, JMJD1C, WHRN,
PC, SNORA2A, TET2, MIR3117, SH2D4B, PELO, PTPRD, LONP1, MIR592, CYP2G1P, MIR320C1, PREX2, ZHX2, PPP1R3D, CYFIP2, IFNG, ARHGAP5, PGK1, MSTN, PLD1, RNY4, CDC42EP3, ELF5, LINC01551, SLC13A1,
PCNA, STK35, NPY5R, CUTA, MITF, MIR505, MIR4658, MIR4709, FERMT2, LIPC, KCNT2, MIR600HG, TNNC1, TLE2, LNX2, ZBTB21, MLLT10, MRPL14, UGT2A2, RUNX1T1, SHISA3, AIFM1, RNF145, IRX5, SCHIP1,
RAB10, HNRNPA2B1, HRH3, EPOP, CLDN12, IMPDH1, CASK, LOC100130691, MSRB3, BAIAP2, KIF13A, EID1, SHANK2-AS1, TAC4, CLU, MIR548X, CSK, FIP1L1, COL12A1, TOP2A, ARL17A, ANO3, PTPN3, NSG2, LOC606724,
HPGD, NUDT4, SNAP91, WNT3A, NT5DC1, PSMD6-AS2, STAU2-AS1, PAN2, CACNA1I, PCBP1, TXNDC16, KANSL1-AS1, IKZF2, TSPAN31, ADRB2, CDK5R1, ZBTB10, TXLNB, SRSF2, SLC6A20, CYTH2, SORBS3, PER1, LOC283214, OPLAH,
FYB2, ATP2B2, SOX4, NRSN1, LOC100506023, DR1, SPMIP10, CROT, CASC2, VSTM2A, HIPK1, GRM7, CHCHD3, ELMO1, BCL2L15, NMNAT3, APP, MARCHF7, SEC13, CFB, LIFR, FILIP1L, RCAN2, NRON, NPR3,
YPEL2, ARHGEF26-AS1, TJP2, OR5B21, TMEM215, VGLL2, PGR, GALE, QDPR, MIR548A2, U2AF1L4, PHLDB1, AKAP3, EREG, OR10AG1, FYN, NLRC4, AKAP8L, LINC00992, NOS2, RNMT, IL1B, PIK3R1, AREG, MPP4,
METTL6, GHR, LRP1B, ELOVL6, ZNF654, TSC22D1, PCDH12, SAMD4A, TAF15, C6orf47, PROX1, CCNT2, ZNF775, SENP3-EIF4A1, OLFML3, ORMDL2, CLEC3B, FIRRM, CIZ1, POGZ, GAB1, EBF3, MTF1, MESP2, PLK3,
ADO, SNTG1, ZNF687, RGR, POU6F2, METTL9, HRK, CYB561D1, SERPINE2, MIR22, DRAM2, ANGPTL1, PALS1, TFEB, GPM6B, PLK5, SACK1B, KCNC2, SCAMP3, MYCNOS, PLEKHJ1, YIF1B, BHLHE40, RNF39, LSG1,
MIR223, C3orf52, RHBDD3, LGSN, APELA, GABRB3, MIR106A, LINC03122, CA8, AQP9, ESYT1, ARHGEF3, IGFBP2, DACH2, SLAMF1, TAFA2, SLC24A1, CCDC28A-AS1, FRMPD4, CCDC47, ZBTB41, TRAPPC14, ABHD11, MIR22HG, TRIOBP,
SPRED1, VPS13A, NUP93, ZNF711, RALGPS1, GPANK1, CPXM1, CEP95, WEE1, MOCS3, GPRC5C, SLC41A2, SUMO1, ZNF143, PCSK2, SEC24B-AS1, C22orf31, KIAA1217, MIR636, REV1, MIR933, NFIL3, RGS1, TNFSF10, FUT9,
PDZD8, MIR4514, ZC3H11D, XXYLT1, ATF2, TNFSF13, MED12L, SREBF2, TNRC18, LOC100128164, EIF4E, ACIN1, TTC23, GTF3C2, MORN1, SNORD97, MYH9, CBLN3, CREB5, THOC3, DCLK2, TRIM2, SLC39A2, LONRF3, CCDC80,
TNNC2, PCDH9, ETV1, NABP1, ESRRG, UBAP1, AADACP1
